# MP_GENETIC_IMPRINTING

Organism: Mus musculus
Source: MSigDB 2026.2.Mm, Mammalian Phenotype Ontology

the process that modulates the frequency, rate or extent of the chemical reactions and pathways involving macromolecules by a mechanism that is mediated by DNA, is mitotically or meiotically heritable, or is stably self-propagated in the cytoplasm of a resting cell, and does not entail a change in DNA sequence

Members (49):
a, Abcb7, Airn, Arid4a, Arid4b, Ascl2, Axin1, Cdkn1c, Cited1, Dio3, Dlk1, Dnmt1, Dnmt3a, Dnmt3l, Ehmt2, G6pdx, Gnas, Gnasas1, Grb10, H19, Hdac8, Hells, Igf2, Igf2r, Kcnq1ot1,
Magel2, Meg3, Mest, Mkrn3, Naa10, Ndn, Nnat, Peg10, Peg3, Phlda2, Plac1, Plagl1, Rasgrf1, Sgce, Smchd1, Snrpn, Trappc9, Tsix, Ube3a, Xist, Zfp36l3, Zfp42, Zfp57, Zfp708

Exact source: MP:0003121
